Organism: Escherichia coli K-12
Source: Gene Ontology annotations
Aspect: molecular function
Evidence codes: IEA electronic annotation; IMP mutant phenotype

Genes annotated directly (4):
- ahpC (alkyl hydroperoxide reductase, AhpC component): enables, IEA
- bcp (thiol peroxidase): enables, IEA
- sodA (superoxide dismutase (Mn)): enables, IMP PMID:3011417
- tpx (lipid hydroperoxide peroxidase): enables, IEA

Further genes annotated to more specific terms (15):
adeD, ahpF, btuE, ccmC, ccp, efeB, gor, hcp, katE, katG, osmC, sodB, sodC, trxB, yfeX

GO term: antioxidant activity
Inhibition of the reactions brought about by dioxygen (O2) or peroxides. Usually the antioxidant is effective because it can itself be more easily oxidized than the substance protected. The term is often applied to components that can trap free radicals, thereby breaking the chain reaction that normally leads to extensive biological damage.
Identifier: GO:0016209
Parent terms: is a molecular_function
Child terms with annotated genes: glutathione-disulfide reductase (NADPH) activity (1); peroxidase activity (14); superoxide dismutase activity (3); thioredoxin-disulfide reductase (NADPH) activity (2)
